Gene list: Acquired Long Qt Syndrome
Species: Homo sapiens
Database: Harmonizome dataset DisGeNET Gene-Disease Associations
Description: A form of long QT syndrome in which malfunction of the cardiac ion channels is caused by drugs or metabolic abnormalities. Common genetic variation may influence susceptibility to acquired long QT syndrome. (Experimental Factor Ontology, EFO_0005138)
Link: https://www.disgenet.org/browser/0/1/0/C2732979
Set type: disease
Association: gene-disease associations curated from genetic association studies
Measurement: genetic association by data aggregation from genome-wide association and other genetic association studies

Genes (13):
- ABCB1 (ATP binding cassette subfamily B member 1)
- AGT (angiotensinogen)
- ALG10 (ALG10 alpha-1,2-glucosyltransferase)
- ALG10B (ALG10 alpha-1,2-glucosyltransferase B)
- IL6 (interleukin 6)
- KCNH2 (potassium voltage-gated channel subfamily H member 2)
- KCNQ1 (potassium voltage-gated channel subfamily Q member 1)
- PIK3CA (phosphatidylinositol-4,5-bisphosphate 3-kinase catalytic subunit alpha)
- PIK3CB (phosphatidylinositol-4,5-bisphosphate 3-kinase catalytic subunit beta)
- PIK3CD (phosphatidylinositol-4,5-bisphosphate 3-kinase catalytic subunit delta)
- PIK3CG (phosphatidylinositol-4,5-bisphosphate 3-kinase catalytic subunit gamma)
- SCN5A (sodium voltage-gated channel alpha subunit 5)
- TRIM21 (tripartite motif containing 21)
